negative regulation of testosterone biosynthetic process
Xenopus tropicalis, Gene Ontology annotations

Any process that stops, prevents, or reduces the frequency, rate or extent of testosterone biosynthetic process.

Identifier: GO:2000225
Parent terms: is a negative regulation of steroid biosynthetic process; is a negative regulation of small molecule metabolic process; is a regulation of testosterone biosynthetic process
Regulates: negatively regulates testosterone biosynthetic process
Aspect: biological process
Evidence codes: IBA biological aspect of ancestor

Genes annotated directly (1):
- fancd2os (FANCD2 opposite strand): involved in, IBA
